retinopathy of prematurity
Mus musculus, Alliance of Genome Resources disease annotations

A bilateral retinopathy occurring in premature infants treated with excessively high concentrations of oxygen, characterized by vascular dilatation, proliferation, and tortuosity, edema, and retinal detachment, with ultimate conversion of the retina into a fibrous mass that can be seen as a dense retrolental membrane. Usually growth of the eye is arrested and may result in microophthalmia, and blindness may occur. (Dorland, 27th ed)

Identifier: DOID:13025
Synonyms: premature retinopathy; Prematurity Retinopathies; Prematurity Retinopathy; Retrolental Fibroplasia; Retrolental Fibroplasias
Parent terms: is a retinal disease; is a Premature Infant Diseases
Evidence codes: IEA electronic annotation

Associated genes (49):
- Flt1 (FMS-like tyrosine kinase 1): marker via orthology, IEA based on Flt1 (Rno)
- Ccl2 (C-C motif chemokine ligand 2): implicated via orthology, IEA based on Ccl2 (Rno)
- Hgf (hepatocyte growth factor): marker via orthology, IEA based on HGF (Hsa)
- Kdr (kinase insert domain protein receptor): implicated via orthology, IEA based on Kdr (Rno) | marker via orthology, IEA based on KDR (Hsa), Kdr (Rno)
- Ghsr (growth hormone secretagogue receptor): implicated via orthology, IEA based on Ghsr (Rno)
- Serpine1 (serine (or cysteine) peptidase inhibitor, clade E, member 1): implicated via orthology, IEA based on SERPINE1 (Hsa) | marker via orthology, IEA based on Serpine1 (Rno)
- Nos3 (nitric oxide synthase 3, endothelial cell): implicated via orthology, IEA based on NOS3 (Hsa)
- Sod1 (superoxide dismutase 1, soluble): implicated via orthology, IEA based on SOD1 (Hsa)
- Igf1 (insulin-like growth factor 1): marker via orthology, IEA based on IGF1 (Hsa), Igf1 (Rno)
- Il1b (interleukin 1 beta): implicated via orthology, IEA based on Il1b (Rno)
- Ntn1 (netrin 1): marker via orthology, IEA based on Ntn1 (Rno)
- H2-M10.1 (histocompatibility 2, M region locus 10.1): implicated via orthology, IEA based on HLA-B (Hsa)
- Notch1 (notch 1): marker via orthology, IEA based on Notch1 (Rno)
- Epor (erythropoietin receptor): marker via orthology, IEA based on Epor (Rno)
- H2-L (histocompatibility 2, D region locus L): implicated via orthology, IEA based on HLA-B (Hsa)
- H2-Eb1 (histocompatibility 2, class II antigen E beta): implicated via orthology, IEA based on HLA-DRB1 (Hsa)
- H2-M3 (histocompatibility 2, M region locus 3): implicated via orthology, IEA based on HLA-B (Hsa)
- Nos1 (nitric oxide synthase 1, neuronal): marker via orthology, IEA based on Nos1 (Rno)
- H2-Q6 (histocompatibility 2, Q region locus 6): implicated via orthology, IEA based on HLA-B (Hsa)
- H2-T23 (histocompatibility 2, T region locus 23): implicated via orthology, IEA based on HLA-B (Hsa)
- Serpinf1 (serine (or cysteine) peptidase inhibitor, clade F, member 1): implicated via orthology, IEA based on SERPINF1 (Hsa) | marker via orthology, IEA based on Serpinf1 (Rno)
- Ptafr (platelet-activating factor receptor): implicated via orthology, IEA based on Ptafr (Rno)
- Nos2 (nitric oxide synthase 2, inducible): marker via orthology, IEA based on Nos2 (Rno)
- Il10 (interleukin 10): marker via orthology, IEA based on IL10 (Hsa)
- Ephb4 (Eph receptor B4): marker via orthology, IEA based on Ephb4 (Rno)
- H2-Eb2 (histocompatibility 2, class II antigen E beta2): implicated via orthology, IEA based on HLA-DRB1 (Hsa)
- Vegfa (vascular endothelial growth factor A): marker via orthology, IEA based on VEGFA (Hsa), Vegfa (Rno)
- Icam1 (intercellular adhesion molecule 1): marker via orthology, IEA based on Icam1 (Rno)
- Mobp (myelin-associated oligodendrocytic basic protein): marker via orthology, IEA based on Mobp (Rno)
- Ghrl (ghrelin): marker via orthology, IEA based on Ghrl (Rno)
- Angpt2 (angiopoietin 2): marker via orthology, IEA based on Angpt2 (Rno) | implicated via orthology, IEA based on Angpt2 (Rno)
- Ndp (Norrie disease (pseudoglioma) (human)): implicated via orthology, IEA based on NDP (Hsa)
- Igfbp3 (insulin-like growth factor binding protein 3): marker via orthology, IEA based on IGFBP3 (Hsa)
- Dll4 (delta like canonical Notch ligand 4): marker via orthology, IEA based on Dll4 (Rno)
- Epo (erythropoietin): marker via orthology, IEA based on Epo (Rno)
- H2-K1 (histocompatibility 2, K1, K region): implicated via orthology, IEA based on HLA-B (Hsa)
- Ptger3 (prostaglandin E receptor 3 (subtype EP3)): marker via orthology, IEA based on Ptger3 (Rno)
- H2-D1 (histocompatibility 2, D region locus 1): implicated via orthology, IEA based on HLA-B (Hsa)
- H2-Q10 (histocompatibility 2, Q region locus 10): implicated via orthology, IEA based on HLA-B (Hsa)
- Efnb2 (ephrin B2): marker via orthology, IEA based on Efnb2 (Rno)
- H2-M10.4 (histocompatibility 2, M region locus 10.4): implicated via orthology, IEA based on HLA-B (Hsa)
- H2-M10.2 (histocompatibility 2, M region locus 10.2): implicated via orthology, IEA based on HLA-B (Hsa)
- Ihh (Indian hedgehog): implicated via orthology, IEA based on IHH (Hsa)
- H2-Q1 (histocompatibility 2, Q region locus 1): implicated via orthology, IEA based on HLA-B (Hsa)
- H2-Q8 (histocompatibility 2, Q region locus 8): implicated via orthology, IEA based on HLA-B (Hsa)
- H2-Q4 (histocompatibility 2, Q region locus 4): implicated via orthology, IEA based on HLA-B (Hsa)
- H2-M2 (histocompatibility 2, M region locus 2): implicated via orthology, IEA based on HLA-B (Hsa)
- H2-Q2 (histocompatibility 2, Q region locus 2): implicated via orthology, IEA based on HLA-B (Hsa)
- H2-Q7 (histocompatibility 2, Q region locus 7): implicated via orthology, IEA based on HLA-B (Hsa)
